# developmental disorder of mental health

Organism: Homo sapiens
Source: Harmonizome dataset DISEASES Experimental Gene-Disease Association Evidence Scores
Set type: disease
Association: gene-disease associations by integrating evidence from experimental studies
Measurement: genetic association by data aggregation from genome-wide association and other genetic association studies

A disease of mental health that occur during a child's developmental period between birth and age 18 resulting in retarding of the child's psychological or physical development. (Human Disease Ontology, DOID_0060037)

Genes (228):
C1QTNF7, NUCLEOLIN, MOBP, RBM26, KIF16B, FAT3, GPC6, PCSK6, COL27A1, CABP5, ELSPBP1, PAX5, MACROD2, CTSO, AK8, BZW1, PISD, PRR14L, LUZP2, RXRA, COL1A2, AKR1C4, RDH14, ITGA11, CNTN4,
ITGAE, ASTN2, SYT17, TAS2R1, MAP3K7, TSHZ1, ZNF365, DMD, TAF1C, PARD3B, CSMD2, DEPDC5, MIR99AHG, EMP2, PTHLH, ATP8A2, ATP2C2, SGCD, PIWIL4, TSPAN7, GRM5, MAN2A2, FLNB, SEM1, RGMB,
RNF144B, PDE10A, CHODL, RHOXF1, CEP112, FERMT3, ADGRL2, TUSC3, SAYSD1, DNM1, SLC46A3, GRID1, BMPR1B, KAT14, MTMR3, CWC15, MTA3, PERP, ZNF804B, ZNF385D, SLCO4C1, RDH10, LPL, FLG2, TLL2,
ARHGAP22, IMMP2L, MAP1B, DAB1, JARID2, PRM1, KIF6, CHCHD2P9, CHMP7, SLCO3A1, CATSPER3, PPP2R5C, SELPLG, LRMDA, PDE8A, ADH1B, ROBO2, TFEB, ZNF423, TENT4A, NCKAP5, NTM, FEZF2, MCTP1, RUFY1,
CCNL1, TAFA3, TMX3, CNOT10, STIP1, HAS3, LRRC7, CAMK1D, COG2, MMP24, EIF6, IL16, TMEM106B, IFI44, TRPT1, UGT1A3, UNC5B, MEIS2, CFAP43, ATOH7, NAV2, GRIK1, KLHL8, PAWR, RPS26P6,
LINC00587, CLYBL, ARSB, NT5DC3, TYRP1, LINC02869, SAMTOR, KCNJ3, CREB5, DMRT2, ISX, SH2D3C, SUPT3H, RASGRP4, SMIM21, ASB3, DEPDC1, NTNG1, FOXP1, SLC6A1, PACRG, MAGI3, COL23A1, CDH22, SHC4,
SLC9A9, THSD7A, AKAP6, LINC00595, TOX2, PCDH7, PHEX, MFHAS1, ERCC4, LRRC1, BICDL1, POLR3B, LINC02907, MAP7, WWOX, MYRFL, PPM1K, SULF2, SLTM, GRIK4, PIH2, SEM1P1, RIT1, NOAZFP, PKD1L3,
ZNF805, PRMT6, SLC7A2, GLRX3, TRIQK, CCDC69, SGPP2, CDH13, BCL11A, SYT4, TSHZ2, ZNF544, ETV3, NOS1, MARCKS, CDC42EP3, ELOVL6, NALF1, FSTL4, HDGFL1, CRYGC, WT1-AS, REEP5, SEMA3A, CC2D2A,
MYT1L, MSRA, NBAS, CDH9, ADAMTS2, SEMA6D, PDZD7, EREG, GATAD2B, FHIT, ENTREP2, TRA2B, GADL1, VGLL4, LPCAT3, ZBTB16, CTNNA3, QSOX1, NAPRT, PITRM1, DPP10, ALDH4A1, CNR1, OLIG2, ZMAT4,
LRP2, RGL1, PICALM
